auxin polar transport
Arabidopsis thaliana, Gene Ontology annotations

The unidirectional movement of auxin in the stem from tip to base along the vector of gravity or basipetally.

Identifier: GO:0009926
Parent terms: is a auxin transport
Child terms with annotated genes: basipetal auxin transport (14); acropetal auxin transport (3); protein localization involved in auxin polar transport (24)
Aspect: biological process
Evidence codes: IBA biological aspect of ancestor; IDA direct assay; IEA electronic annotation; IGI genetic interaction; IMP mutant phenotype; TAS traceable author statement

Genes annotated directly (42):
- ABCB1 (ATP binding cassette subfamily B1): acts upstream of or within, IMP PMID:16212599; TAS PMID:16359667 | involved in, IDA PMID:39497419; IEA
- ABCB13 (P-glycoprotein 13): involved in, IEA
- ABCB19 (ATP binding cassette subfamily B19): acts upstream of or within, IMP PMID:11701880 | involved in, IDA PMID:38513023; IEA
- ABCB4 (ATP binding cassette subfamily B4): acts upstream of or within, TAS PMID:16243904
- ABCG37 (pleiotropic drug resistance 9): acts upstream of or within, IMP PMID:20498067
- ACL5 (S-adenosyl-L-methionine-dependent methyltransferases superfamily protein): acts upstream of or within, IMP PMID:15894745
- APM1 (aminopeptidase M1): acts upstream of or within, TAS PMID:11891249
- APP1 (aminopeptidase P1): acts upstream of or within, TAS PMID:11891249
- AT1G29430 (SAUR-like auxin-responsive protein family): involved in, IDA PMID:22507274
- AUX1 (Transmembrane amino acid transporter family protein): acts upstream of or within, TAS PMID:16839804
- AVP1 (Inorganic H pyrophosphatase family protein): acts upstream of or within, IGI with PIN1 PMID:16210544
- AXR4 (alpha/beta-Hydrolases superfamily protein): acts upstream of or within, IMP PMID:16690816 | involved in, IBA
- BIG (auxin transport protein (BIG)): acts upstream of or within, IDA PMID:11485992
- CCD7 (carotenoid cleavage dioxygenase 7): acts upstream of or within, IMP PMID:16546078
- CCD8 (carotenoid cleavage dioxygenase 8): acts upstream of or within, IMP PMID:16546078
- CYP711A1 (cytochrome P450, family 711, subfamily A, polypeptide 1): acts upstream of or within, IMP PMID:16546078
- EIN2 (NRAMP metal ion transporter family protein): acts upstream of or within, IMP PMID:9032965
- EIR1 (Auxin efflux carrier family protein): acts upstream of or within, IMP PMID:16601150 | involved in, IBA
- ELP6 (elongator protein 6): acts upstream of or within, IMP PMID:17651372
- FLP (Duplicated homeodomain-like superfamily protein): involved in, IMP PMID:26578169
- GRXS17 (thioredoxin family protein): acts upstream of or within, IMP PMID:21515673
- LAX3 (uncharacterized protein): acts upstream of or within, IDA PMID:18622388
- MAX2 (RNI-like superfamily protein): acts upstream of or within, IMP PMID:16546078
- MKK7 (MAP kinase kinase 7): acts upstream of or within, IMP PMID:16377756
- NOV (Histidine kinase-, DNA gyrase B-, and HSP90-like ATPase family protein): acts upstream of or within, IMP PMID:19880797 | involved in, IBA
- PEN3: involved in, IMP PMID:20498067
- PID (Protein kinase superfamily protein): acts upstream of or within, IMP PMID:10693763; IMP PMID:16731587; IMP PMID:19363095
- PIN1 (Auxin efflux carrier family protein): acts upstream of or within, IMP PMID:16601150 | involved in, IBA
- PIN3 (Auxin efflux carrier family protein): acts upstream of or within, IMP PMID:11845211 | involved in, IBA
- PIN4 (Auxin efflux carrier family protein): acts upstream of or within, IMP PMID:11893337; IMP PMID:16601150 | involved in, IBA
- PIN6 (Auxin efflux carrier family protein): acts upstream of or within, IMP PMID:16601150 | involved in, IMP PMID:23922907
- PIN7 (Auxin efflux carrier family protein): acts upstream of or within, IMP PMID:16601150 | involved in, IBA
- PLS (polari): acts upstream of or within, IMP PMID:17138700
- RCN1 (ARM repeat superfamily protein): acts upstream of or within, IDA PMID:11449059
- RUS2 (root UVB sensitive protein (Protein of unknown function, DUF647)): acts upstream of or within, IMP PMID:20562234 | involved in, IBA
- SAUR63 (SAUR-like auxin-responsive protein family): acts upstream of or within, IDA PMID:22507274
- SRD2 (snRNA activating complex family protein): involved in, IMP PMID:20965997
- TAA1 (uncharacterized protein): acts upstream of or within, IMP PMID:9165751
- TRN1: acts upstream of or within, IDA PMID:8674420 | involved in, IBA
- TT4 (Chalcone and stilbene synthase family protein): acts upstream of or within, IMP PMID:11402184
- WAG1 (WAG 1): acts upstream of or within, IMP PMID:16460509 | involved in, IEA
- WAG2 (Protein kinase superfamily protein): acts upstream of or within, IMP PMID:16460509 | involved in, IEA

Shown not to apply (1):
- TGH (SWAP (Suppressor-of-White-APricot)/surp domain-containing protein): involved in, IMP PMID:16024589

Further genes annotated to more specific terms (34):
NPY5 VAMP714 AT4G09160 AGG2 AT1G68710 ENP PFD6 ZIFL1 NRT1.1 AT1G26130 ATPK7 NDP1 WRKY23 AT3G51670 PATL2 GN AT1G72160 GG1 ALA3 SIC D6PKL1 AUF1 SIP3 PFD5 D6PKL2
TWD1 PATL1 AT1G72700 EXO70A1 AT3G25610 AT1G30690 AT1G17500 NPY3 ACA.l
